Disease: atransferrinemia
Species: Danio rerio
Database: Alliance of Genome Resources disease annotations
Description: A metal metabolism disorder that is characterized by transferrin deficiency, microcytic anemia, and iron loading, and has material basis in autosomal recessive inheritance of homozygous or compound heterozygous mutation in the structural gene for transferrin (TF) on chromosome 3q22.
Identifier: DOID:0050649
Synonyms: Congenital Atransferrinemia; Familial hypotransferrinemia; TF-RELATED CONDITION
Parent terms: is a autosomal recessive disease; is a metal metabolism disorder
Evidence codes: IEA electronic annotation

Associated genes (1):
- tfa (transferrin-a): implicated via orthology, IEA based on TF (Hsa)
